Organism: Homo sapiens
Source: miEAA, miRTarBase mature

microRNAs (25):
- hsa-miR-378a-5p
- hsa-miR-580-3p
- hsa-miR-7157-5p
- hsa-miR-6800-3p
- hsa-miR-6165
- hsa-miR-6823-3p
- hsa-miR-769-5p
- hsa-miR-4690-5p
- hsa-miR-8066
- hsa-miR-1224-3p
- hsa-miR-4310
- hsa-miR-3646
- hsa-miR-26b-5p
- hsa-miR-103a-3p
- hsa-miR-34a-3p
- hsa-miR-1972
- hsa-miR-6807-5p
- hsa-miR-486-5p
- hsa-miR-6510-5p
- hsa-miR-7-5p
- hsa-miR-1252-3p
- hsa-miR-107
- hsa-miR-2114-3p
- hsa-let-7b-5p
- hsa-miR-3617-3p

microRNA set: IGSF3
